Disease: SHOX-related short stature
Species: Homo sapiens
Database: Alliance of Genome Resources disease annotations
Description: A bone development disease characterized by height below the third percentile for chronological age that has material basis in mutation in the SHOX gene or the SHOXY gene on chromosomes Xp22.33 and Yp11.2, respectively.
Identifier: DOID:0112120
Synonyms: idiopathic familial short stature; ISS
Parent terms: is a monogenic disease; is a bone development disease; is a Growth Disorders
Evidence codes: IAGP association of genotype and phenotype

Associated genes (1):
- SHOX (SHOX homeobox): implicated, IAGP
